# regulation of oxidative stress-induced neuron intrinsic apoptotic signaling pathway

Organism: Bos taurus
Source: Gene Ontology annotations
Aspect: biological process
Evidence codes: IEA electronic annotation

Any process that modulates the frequency, rate or extent of oxidative stress-induced neuron intrinsic apoptotic signaling pathway.

Genes annotated directly (1):
- PARK7 (Parkinsonism associated deglycase): involved in, IEA

Further genes annotated to more specific terms (7):
HIF1A, PRKN, FBXW7, WNT1, PYCR1, IL10, AKT1

Identifier: GO:1903376
Synonyms: regulation of neuron intrinsic apoptotic signaling pathway in response to oxidative stress
Parent terms: is a regulation of neuron apoptotic process; is a regulation of oxidative stress-induced intrinsic apoptotic signaling pathway
Regulates: regulates neuron intrinsic apoptotic signaling pathway in response to oxidative stress
Child terms with annotated genes: negative regulation of oxidative stress-induced neuron intrinsic apoptotic signaling pathway (7); positive regulation of oxidative stress-induced neuron intrinsic apoptotic signaling pathway (1); regulation of hydrogen peroxide-induced neuron intrinsic apoptotic signaling pathway (2)
